urticaria
Homo sapiens, Harmonizome dataset DISEASES Text-mining Gene-Disease Association Evidence Scores

Urticaria is a kind of skin rash notable for pale red, raised, itchy bumps that might also cause a burning or stinging sensation. It is often but not necessarily caused by an allergic reaction. (Experimental Factor Ontology, EFO_0005531)

Set type: disease
Association: gene-disease associations from automated text-mining of biomedical literature
Measurement: association by text-mining

Genes (260):
SERPING1, KNG1, ACE, C1S, F12, KLKB1, FCER1A, HRH1, C1R, SERPINA4, C5AR1, CD63, XPNPEP2, SERPINB1, MS4A2, TPT1, TAC1, ALB, NLRP3, RNASE3, PTGS1, IL1RN, FOXH1, MME, PFDN4,
BDKRB2, CD79A, CPN1, HNMT, PFN4, PLAT, PRCP, PFN1, C4A, PFN2, MEFV, LTC4S, F11, CD4, NPS, CRP, IL5, HERC1, COL24A1, CYSLTR2, CYSLTR1, VIT, PTGS2, C1QBP, MRGPRX2,
ICAM1, SELP, SELE, DPP4, SERPINC1, IL31, MASP2, HRH2, TNF, F2, F3, PTGDS, CSN1S1, KRT1, PCLAF, SERPINF2, CEP68, SYK, CR1, MED28, MOSPD3, PLCG2, C3, KRTAP10-9, CCL17,
FCER2, ALOX5, BDKRB1, EPN3, NCF4, LYZ, TG, RAX2, PDCL, IGHM, NRG1, PLG, IL4, MASP1, HSF4, FBXL7, C2, VCAM1, CMA1, SELPLG, IL6, INPPL1, ATP12A, ATP4A, ABI3BP,
IL1B, TBXA2R, ELANE, ACRV1, PDC, POMC, CPOX, IL3, PIGA, RFXANK, IGHE, INPP5D, CD46, TPM1, HDC, FLNA, TNFRSF1B, INA, CFP, SART1, HSPG2, EPX, INS, ITGAL, CFI,
HERC3, CCR3, KCNK6, F7, TRPM8, PF4, SCP2, MPO, BICC1, EEF1B2, ADAT3, EDC3, DSG3, TPO, AADACL3, LAT, LSM4, SELL, F9, IL2, APP, SOD2, RNASE2, NLRP12, HLA-C,
PGD, PVALB, CD40LG, AHSG, CSF2, SUOX, PGM1, PGAP3, LALBA, IGHV3-9, SSRP1, RLN3, SNRPD2, ADA2, GLYATL1, SLC22A8, FCGR2B, MBL2, ADORA3, NGF, VIP, ARAP2, EHF, IL1A, ASRGL1,
POLK, CPB2, REN, FLAD1, CCL5, C12orf57, FCGR1A, PRKCQ, RASGRP2, PLA2G1B, SCARF1, IL18, SLC22A7, PRF1, CD5, SERPINA1, DEGS1, SIGLEC8, CFB, SLCO1B3, FIP1L1, SH2D1A, TPSG1, CD69, LATS2,
CD55, NAA50, PPBP, CALCA, DCLK3, DNPH1, DPT, ITGAM, TNFRSF1A, CARD17P, RDH11, CAT, USP4, MVK, CDH5, UROS, RIMS1, AMBP, CTSG, CRH, CYGB, TRPV3, TRPV2, TRPV1, LAP3,
RBSN, VAV1, TRPV4, TCN2, AANAT, RASGRP1, BLNK, CTSE, CP, CCR6, LYN, IKBKG, CTSD, NR3C1, GPR176, HCK, FTH1, FTL, FGR, LCT, CNOT2, PIK3CG, CCL7, GUSB, SCARB2,
EPHA4, CD36, RPS19, EDNRA, SCARB1, ITGB2, LYVE1, MC1R, PTGIR, CCR1
